microRNA set: negative regulation of vascular endothelial growth factor receptor signaling pathway (GO:0030948)
Species: Homo sapiens
Database: miEAA, GO Annotations mature

microRNAs (1):
hsa-miR-200c-3p
